midbody abscission
Xenopus laevis, Gene Ontology annotations

The process by which the midbody, the cytoplasmic bridge that connects the two prospective daughter cells, is severed at the end of mitotic cytokinesis, resulting in two separate daughter cells.

Identifier: GO:0061952
Synonyms: cell separation during cytokinesis; cytokinetic abscission
Parent terms: is a membrane organization; is a mitotic cytokinetic process
Aspect: biological process
Evidence codes: IEA electronic annotation; ISS sequence or structural similarity

Genes annotated directly (7):
- mtmr3.L (myotubularin related protein 3 homeolog L): acts upstream of or within, IEA
- mtmr4.L (myotubularin related protein 4 L homeolog): acts upstream of or within, ISS; IEA
- mtmr4.S (myotubularin related protein 4 S homeolog): acts upstream of or within, IEA
- aurkb.S (aurora kinase B S homeolog): acts upstream of or within, ISS
- chmp4c.L (charged multivesicular body protein 4C L homeolog): acts upstream of or within, ISS
- mtmr3.S (myotubularin related protein 3 homeolog S): acts upstream of or within, IEA
- aurkb.L (aurora kinase B L homeolog): acts upstream of or within, ISS
